Organism: Drosophila melanogaster
Source: TargetScan Fly 7.2
Method: predicted from conserved seed matches in 3' UTRs; 8mer sites are usually the strongest, then 7mer-m8 and 7mer-A1

Predicted targets whose best site is 7mer-a1 (174):
Naprt, CG5039, lqf, nAChRalpha3, CG8617, Brd8, Octalpha2R, Rbp6, CG2225, nwk, CG14006, Fas2, Pde6, CG4911, jagn, pst, bru2, CG45071, CG34307, CG2938, Usp10, tou, Ggamma30A, Ada2a, elav,
NaCP60E, mfrn, CycY, Fit1, rdog, CG14230, d-cup, CG31051, ogre, na, Glut1, CG8745, CheA86a, shep, csw, Gdap2, Mtmr6, Mid1, pkaap, CG42724, Fs(2)Ket, Pex11c, wit, HDAC4, Abca3,
bw, CG12576, sff, wnd, Csk, CG14459, Kpc2, CG10338, Letm1, Obp51a, Con, Adar, CG3638, CG42245, Ank2, CG34325, Dlip3, CG30391, NimB1, mbc, PheRS-m, CG8032, Sytalpha, CG7148, CG46244,
TM4SF, CG11406, CG11030, Corin, Rilpl, Tace, vir, DIP-alpha, sv, CG13323, CASK, nkd, CG1275, Tet, Scr, S6kII, Rim2, CG7457, form3, dpr9, Spn47C, Ssadh, GABA-B-R1, CG8726, Rx,
Pfk, r-l, GPHR, CG31676, Syt1, Appl, Dscam1, CG7326, CG31523, Ptp99A, inv, CG1208, fmt, ATP8B, CG13344, CG15278, Nep3, Syn2, Gnpat, UGP, neur, CG1486, wkd, Aplip1, VAChT,
Hmg-2, CG5937, CG2217, CG34347, unk, SH3PX1, CG10494, ttv, CG4004, Hr38, exp, CG14718, CG46309, east, Tsf2, CG15894, ari-1, CG17786, CG5577, CARPB, Idi, Sobp, CG11638, dar1, CG15760,
CG5611, Klp10A, scrib, B4, Tsp96F, CG18598, Ak3, Targ3, cwo, CG4757, Evi5, Snap24, PXo, CG17841, jeb, AP-1-2beta, jp, ect, Pat1, alpha-Man-Ib, Gprk2, Prosap, Eip75B, Gmd

Predicted targets whose best site is 7mer-m8 (59):
DIP-delta, scramb2, mahe, tnc, CG43367, CG43187, Pcif1, Rab8, Sema1b, Mur2B, nahoda, AdamTS-A, CG10866, RhoGAPp190, nAChRbeta2, GLS, wdb, CG42663, mtd, Drep2, egh, GABA-B-R3, CG17272, raptor, Vha55,
Adk3, Pino, Strip, rut, CG43759, lz, CG9368, sn, Naa60, CG11334, FucTA, Spec2, CG3036, CG3860, nAChRalpha7, CG8079, CG1105, Abcd3, CG15465, sud1, zld, RpL3, nej, Cyp6a18, CG42709,
CG30020, Rbp9, cac, PGRP-LB, Pis, VGlut, CG13384, CG12620, Cyp12d1-p

Predicted targets whose best site is 8mer (61):
- 2mit (2mit)
- AnxB11 (Annexin B11)
- ATPCL (ATP citrate lyase)
- bchs (blue cheese)
- CG12912 (uncharacterized protein)
- CG13739 (uncharacterized protein)
- CG13954 (uncharacterized protein)
- CG14442 (uncharacterized protein)
- CG14669 (uncharacterized protein)
- CG15695 (uncharacterized protein)
- CG1647 (uncharacterized protein)
- CG18265 (uncharacterized protein)
- CG18480 (uncharacterized protein)
- CG31296 (uncharacterized protein)
- CG31687 (uncharacterized protein)
- CG31688 (uncharacterized protein)
- CG31730 (uncharacterized protein)
- CG31743 (uncharacterized protein)
- CG34355 (uncharacterized protein)
- CG42340 (uncharacterized protein)
- CG43056 (uncharacterized protein)
- CG5521 (uncharacterized protein)
- CG5554 (uncharacterized protein)
- CG8046 (uncharacterized protein)
- Cks85A (Cyclin-dependent kinase subunit 85A)
- Cul2 (Cullin 2)
- dally (division abnormally delayed)
- Diedel3 (Diedel 3)
- Dpp10 (Dipeptidyl peptidase 10)
- dpr6 (defective proboscis extension response 6)
- dpy (dumpy)
- Elal (Elastin-like)
- Eno (Enolase)
- fbl (fumble)
- frma (fra mauro)
- Fur1 (Furin 1)
- Galphao (G protein alpha subunit o)
- jub (Ajuba LIM protein)
- l(3)neo38 (lethal (3) neo38)
- Larp4B (La-related protein 4B)
- mab-21 (mab-21)
- Miga (Mitoguardin)
- Mms19 (Mms19)
- OtopLc (Otopetrin-like c)
- Pak3 (Pak3)
- plx (pollux)
- Prp40 (pre-mRNA processing factor 40)
- Rab3 (Rab3)
- Ras85D (Ras oncogene at 85D)
- rin (rasputin)
- sick (sickie)
- SIFaR (SIFamide receptor)
- Sirt2 (Sirtuin 2)
- SMSr (Sphingomyelin synthase related)
- snRNP-U1-70K (small ribonucleoprotein particle U1 subunit 70K)
- stol (stolid)
- Syt14 (Synaptotagmin 14)
- Tpr2 (Tetratricopeptide repeat protein 2)
- TTLL1A (Tubulin tyrosine ligase-like 1A)
- Ugt302K1 (UDP-glycosyltransferase family 302 member K1)
- Wdr59 (WD repeat domain 59)

microRNA family: miR-210-3p.1
